Organism: Mus musculus
Source: miEAA, miRPathDB GO Biological process mature

microRNAs (2):
mmu-miR-142a-5p, mmu-miR-186-5p

microRNA set: regulation of interleukin-6 production
